ZNF609 (zinc finger protein 609)
Homo sapiens, ChEA3 tissue library, osteoblast

Content: genes co-expressed with the factor in samples of this tissue

Co-expressed genes (300):
CHD8, ZNF629, GTF3C1, QRICH1, CDK12, THRAP3, GCN1, ZBTB39, MARK2, FBXO34, SLC25A44, NACC1, MAML1, FOXO3B, ANKS1A, CHD4, NOTCH1, BRPF3, KPNA6, SETD5, HCFC1, DENND5A, NSD1, BCL9, UBE2O,
TRRAP, SMARCA4, UBAP2L, ZNF777, FBXO46, MEX3A, ETV6, EDC4, BRPF1, AREL1, POLR2A, SURF4, KLHL18, AGPAT3, PHF12, LIG3, POLR1A, ESPNL, CTNND1, RGP1, ZNF746, SEC16A, GNA11, PHF8, LARP4B,
PRR14L, GBF1, ELOA, ZBED4, ZNF646, MGRN1, DTX2P1, CNOT1, ZFP64, WDR33, KRABD3, MYH9, ZNF280C, COG7, UBE3C, NDRG4, PUM1, ANKRD17, TBC1D9, GATAD2A, ARID1A, KDM1A, RAB8A, KCTD1, MEIS2,
FOXK2, WDCP, CBL, SRC, DNAJC14, DGCR2, AHCTF1, PPP1R9B, PTPN1, PDE7A, PHRF1, COPA, RPTOR, CTDP1, RBM15B, FAM193A, RP11-449H3.3, PPRC1, SMG6, PPP1R10, ATXN2, EIF4G1, EXTL3, NUP98, PIAS4,
ALDH18A1, TRIO, PPP2R3A, SPEN, SCAF4, ZNF618, ANKRD13A, TGIF2, MLEC, LARP1, YTHDF1, EP300, EMSY, EHMT1, FBXO21, BRD1, PLAGL2, BRD2, ZNF217, ZNF462, ZNF518B, TRIM32, HPS6, KDM3B, HIRA,
PRRC2A, MVB12B, STRN4, DCAF7, CALR, SETD2, DCP1A, ZNF324B, CLEC16A, TIGD2, KPNB1, ZNRF3, TEAD2, NPTX2, ZNF74, USP22, SRCAP, LMTK2, KMT2D, GLYR1, SMAD1, MAVS, RNF4, PDIA4, INTS5,
UBAP2, AMBRA1, MFSD2A, CAMSAP1, OSBP, RRP1B, RGS12, SPOCD1, PIP5K1A, WDR20, ADAR, AP3D1, SV2A, CARM1, FAM168B, POM121, RAI1, LETM1, AGK, ZBTB24, RCC2, MYBBP1A, RIOX1, ZSCAN25, KDM5B,
RBBP5, FBH1, CSNK2A1, TLN1, SRF, SEC23IP, FBXL19, ZNF687, TBC1D14, RNF216, EIF4H, ACTN4, ANKRD52, NF2, DNAJC5, ADAM19, CUL1, CRKL, TMEM164, REPIN1, MORC2, LRRC41, PDCD11, CSNK1G1, ZNF142,
ALDH1B1, PPP6R3, PCNX3, MTMR4, ACOX3, TNPO2, TCF3, ATXN1L, PSME4, ZNF574, COPG1, PIGS, TRAF3, ARHGAP1, PPP1R13B, PTGFRN, SMCR8, ZNF764, UBN1, TYW1, DENND11, ZC3H18, TNPO3, DCAF1, YY1AP1,
ABCF2, DHX38, RPN1, HIF1A, AL109923.1, ANAPC1, MTA2, NRIP1, RNF40, GAPVD1, ADNP2, INTS1, RBM19, NAT10, ZNF710, RNF111, IPPK, RBM10, TLK2, HNRNPUL1, SUPT6H, IRS1, NONO, MAGED1, ADD1,
CNN2, ZNF317, CSNK1E, KDM5C, MSL2, TRIM11, ZNF703, ALKBH4, EPHB4, ZBED1, H3P6, KDM2A, DIDO1, ZC3H3, LARS2, POLR3B, DDOST, EIF2AK4, EARS2, ZNF516, TRIP12, ZNF281, CDC14A, ATXN7L3B, PLK2,
PLPP6, XPO6, TMEM121B, MTOR, TADA2B, FBXO31, BAZ1B, YEATS2, HTT, RAD54L2, FAM53B, SETDB1, FAM222B, MED1, POLR3A, ZNF304, CAVIN1, MORF4L2, SH3BP4, UBP1, DOLK, ASIC1, DPF2, AC006987.4, PRICKLE3
